Transcription factor: ARID2 (AT-rich interaction domain 2)
Species: Homo sapiens
Database: ChEA3 tissue library, colon
Content: genes co-expressed with the factor in samples of this tissue

Co-expressed genes (300):
ALMS1 USP34 PHF3 BDP1 MGA PHIP LRBA BPTF ATRX PBRM1 UBN2 BRWD1 ZNF407 VPS13A SMG1 BIRC6 ZBED6 DICER1 RIF1 ASH1L ZZZ3 UBR5 MKLN1 ZNF292 NHLRC2
ZNF644 PCM1 HELZ INVS RALGAPA1 TRIM33 VWA8 SCAF8 NF1 MED13 SPICE1 CPLANE1 BLTP1 ATR CENPC ZNF460 PPP1R9A NIPBL BRAF ZFYVE16 WDFY3 MON2 SETX MYCBP2 RNF169
CEP295 MDN1 MYO9A ANKRD36C DST BAZ2B JMJD1C ANKRD17 SMG1P3 SCAF11 SYNE2 TUT4 ERCC6L2 SMC5 CHD9 AC092881.1 ZNF782 MYSM1 TBL1XR1 LCORL DMXL1 MED13L ATAD2B BOD1L1 KDM5A
N4BP2 CEP290 SMG1P1 PTAR1 PRR14L USP24 SLF2 VPS13B LRRTM2 GPR22 SLK SENP6 CCDC66 DMXL2 LRRC37A4P SHPRH KMT2C CEP350 CLDN20 NR2C2 ZNF587B AC069063.2 RAPGEF6 RAD50 RC3H1
INSYN2A CSPP1 UBE3A ANKRD36 NSD1 VPS13C KMT2A CHD6 SREK1 ANKRD36B ZNF207 MBTD1 SNX13 BRWD3 CLOCK PIGFP2 ARID1B ANKRD26 TMEM161B CEP192 AP000769.1 RP11-162G10.1 TASOR2 ERCC6 ZNF451
RP11-1264N5.1 CHD1 TNKS TTC21B AC002543.2 NKTR NFAT5 CRYBG3 TAS2R43 RAB3GAP2 TRPM7 CDC42BPA BTAF1 RBM41 TAS2R18P LCOR VPS13D TNRC6B FAT1 ARAP2 SRBD1 CHD7 RP11-631M6.3 SMG1P5 PHF20L1
SETD2 DOCK5 AC159540.14 RP11-420K10.1 CDC73 SMCHD1 CPSF6 PTPN4 NSD3 AFG2A REV1 VPS8 TAS2R31 RBM26 ZFC3H1 TAS2R30 RP11-767L7.1 RP11-18B3.2 ASCC3 TPR NBAS YTHDC2 TAS2R3 CHD2 PRRC2C
BRD10 CRYZP1 TRIP12 DNAJB14 PURA CNOT2 RSF1 AHI1 RP11-5N19.3 RANBP2 PCNX1 PDS5B INO80D ARHGAP5 ZNF594 SCLT1 AP004290.1 BRCA2 CWF19L2 MTND4P32 NCOA2 PRP4K ARHGEF12 AC003989.4 TTN
PIKFYVE UBR1 AKAP9 ZDHHC21 CLASP2 GOLGA4 ATF7IP QSER1 AQR ZNF780B MIS18BP1 RBM15 SPG11 RICTOR RP11-174F8.1 ZKSCAN8 USP25 USF3 NAA25 GS1-165B14.2 RP11-274B21.1 FBXL4 WDR7 RO60 ATM
NUTM2G G2E3 MLH3 TMEM14EP LATS1 ZGRF1 SLC25A14P1 ICE2 MACF1 WRN AP3B1 AC005042.2 SP3 HERC2 DIAPH2 ZBTB20 PSD3 NCOR1 HELLS TLK2 ZNF236 MFSD1P1 TAS2R50 LARP1B ZNF800
ASB14 NUFIP2 RANBP17 AKAP11 RP11-225N10.3 ASXL2 RABGAP1L AC026348.1 RBM12B VTI1A NECTIN3 TAS2R46 POLHP1 UBR4 THADA KANSL1 RP11-673D15.8 ZNF148 ZNF652 SLX4IP PTPRG DMTF1 CCDC14 HECTD1 ATAD5
RP11-506H20.2 HSPD1P11 RFX3 BCAS3 ZNF252P DNAJC13 MTR PATJ ACACA ADAM22 MCM9 THOC2 MARCHF7 DGKH RP11-568G11.4 NANOGP5 TTC3 GEN1 PAXBP1 NSFP1 PCNX4 ARFGEF1 DNAH14 AP004289.2 ZMYM4
